GO term: hexosyltransferase activity
Species: Dictyostelium discoideum
Database: Gene Ontology annotations
Description: Catalysis of the transfer of a hexosyl group from one compound (donor) to another (acceptor).
Identifier: GO:0016758
Synonyms: transferase activity, transferring hexosyl groups
Parent terms: is a glycosyltransferase activity
Child terms with annotated genes: mannosyltransferase activity (14); 1,4-alpha-glucan branching enzyme activity (1); 4-alpha-glucanotransferase activity (2); oligosaccharyl transferase activity (2); 1,4-alpha-oligoglucan phosphorylase activity (2); acetylglucosaminyltransferase activity (11); acetylgalactosaminyltransferase activity (1); galactosyltransferase activity (2); fucosyltransferase activity (14); glucuronosyltransferase activity (4); inositol phosphoceramide synthase activity (1); glucosyltransferase activity (14)
Aspect: molecular function
Evidence codes: IBA biological aspect of ancestor; IEA electronic annotation

Genes annotated directly (2):
- dcsA (UDP-glucose:1,4-beta-D-glucan 4-beta-D-glucosyltransferase): enables, IBA
- DDB_G0286079 (hypothetical protein): enables, IBA

Genes annotated directly: enables, IEA (8):
alg6, alg8, DDB_G0268184, tpsA, ugt1, ugt2, ugt3, ugt52

Further genes annotated to more specific terms (58):
- alg3 (dolichyl-phosphate-mannose alpha-1,3-mannosyltransferase)
- gnt12 (hypothetical protein)
- fut3 (hypothetical protein)
- fut1 (hypothetical protein)
- fut11 (LamG-like jellyroll fold domain-containing protein)
- ost3 (dolichyl-diphosphooligosaccharide-protein glycotransferase)
- gnt2 (GlcNAc transferase)
- DDB_G0275853 (transmembrane protein)
- dgtA (dolichyl phosphate glucosyltransferase)
- tpsB (alpha,alpha-trehalose-phosphate synthase)
- fut4 (hypothetical protein)
- DDB_G0270282 (hypothetical protein)
- agl (glycogen debranching enzyme)
- DDB_G0268928 (phosphoesterase, PA-phosphatase related-family protein)
- pigM (DXD motif-containing protein)
- fut6 (hypothetical protein)
- DDB_G0279825 (hypothetical protein)
- dgtB (dolichol-phosphate-mannose synthase)
- glcS (glycogen synthase)
- glpD (glycogen phosphorylase 2)
- fut5 (hypothetical protein)
- fut2 (hypothetical protein)
- alg2 (hypothetical protein)
- alg1 (hypothetical protein)
- gnt7 (hypothetical protein)
- DDB_G0280891 (phosphatidylinositol glycan, class V)
- stt3 (dolichyl-diphosphooligosaccharide-protein glycotransferase)
- gnt13 (hypothetical protein)
- gnt4 (GlcNAc transferase)
- alg11 (hypothetical protein)
- gnt6 (hypothetical protein)
- alg10 (dolichyl-phosphate-glucose alpha-1,2-glucosyltransferase)
- gnt14 (hypothetical protein)
- DDB_G0284259 (hypothetical protein)
- fut7 (hypothetical protein)
- pigC (GlcNAc transferase)
- gnt1 (GlcNAc transferase)
- glgB (1,4-alpha-glucan branching enzyme)
- DDB_G0278473 (hypothetical protein)
- DDB_G0293170 (hypothetical protein)
- alg12 (dolichyl-phosphate-mannose alpha-1,6-mannosyltransferase)
- gnt5 (hypothetical protein)
- pgtA (GlcNAc transferase)
- pigA (GlcNAc transferase)
- gnt8 (hypothetical protein)
- fut10 (hypothetical protein)
- alg9 (dolichyl-phosphate-mannose alpha-1,2-mannosyltransferase)
- gnt3 (GlcNAc transferase)
- gnt15 (hypothetical protein)
- spyA (O-linked GlcNAc transferase)
- ggtA (UDP-glucose glycoprotein alpha-glucosyltransferase)
- glpV (glycogen phosphorylase 1)
- gtr2 (alpha amylase domain-containing protein)
- pigB (dolichyl-phosphate-mannose alpha-1,6-mannosyltransferase)
- fut9 (hypothetical protein)
- smp3 (hypothetical protein)
- agtA (UDP-Gal:fucoside alpha3-galactosyltransferase)
- fut8 (hypothetical protein)
